Organism: Homo sapiens
Source: Rat Genome Database disease ontology annotations
Evidence codes: IAGP association of genotype and phenotype

Genes annotated directly (1):
- FH (fumarate hydratase): IAGP from ClinVar; IAGP from ClinVar PMID:11865300; IAGP from ClinVar PMID:12772087; 11 more

Disease: leiomyoma cutis
Identifier: DOID:5132
Synonyms: cutaneous leiomyoma; leiomyoma of the skin
Parent terms: is a leiomyoma; is a dermis tumor
